Gene list: ZNF174 human tf ARCHS4 coexpression
Species: Homo sapiens
Database: Enrichr library ARCHS4 TFs Coexp
Set type: genes whose expression correlates most with the named gene across public RNA-seq samples
Resource: http://amp.pharm.mssm.edu/archs4

Genes (299):
RPS12P21, ISYNA1, ARGFX, PRAMEF11, RP11-402P6.15, RPL35P1, TMEM201, POLDIP2, BIK, RP11-392E22.5, AC012358.4, RP11-77K12.1, TRPC5OS, ACTR5, TOX, SIGMAR1, PITRM1, AC008914.1, RP11-80H5.5, EGLN2, RP11-104G3.2, NME2P1, GS1-393G12.13, UQCRFS1P1, MAJIN,
PRAMEF26, ZSCAN4, RP11-454P7.3, RPL37P25, RRP7A, CDIPTOSP, GIP, ESS2, ZNF735, DDX20, PRAMEF20, NAA11, EIF4EP5, TEX19, EIF4A3, ALKAL1, RP11-356M20.2, EXOSC4, SPRING1, GUCY1B2, SNAPC2, TBC1D14, ZNF593, DPPA3P2, PRAMEF15,
OGFOD2, MGAT2, RFX1, ARL4D, GTF2H4, EIF3L, ZNF408, PHF23, C1DP2, ATP1B3P1, CHTOP, OR2C3, SOX15, KHDC1L, TENT2, RPL23AP48, ISOC2, DPPA3, ARL14EP, RHOXF2, KHDC1P1, RIOX1, RP1-130H16.18, FLAD1, RCE1,
KEAP1, AC010547.9, POLD2, THAP7, POMT1, FABP5P10, MAF1, ALX3, CORT, RPP25, PTCHD3P1, MRPS26, KRI1, C17orf100, RPL24P2, PSMG4, ST13P20, GMEB2, COL6A4P1, PRCC, PSPC1, RPSAP43, KLF17, TUFM, PRAMEF22,
PRAMEF25, MRPL9, WDR18, CCNQ, RP11-554D14.4, TPRX2, TBCB, NOC4L, LYAR, SMURF2P1, MRPL38, RP1-292B18.1, CHERP, SMARCB1, BNIP3P41, GZMM, UNG, MRPS2, PREB, RNPS1, SLX1A, SIAH1, FAM220A, EIF3F, MRPS34,
ZSCAN5B, SLC39A3, GGT4P, RP11-88I21.1, HNRNPCL4, GYPE, TRIM75, POLD1, CUEDC2, PRAMEF4, VPS11, IMP3, SNRNP40, JMJD7, KRABD3, MFAP1, REX1BD, NAA60, PRAMEF5, CDC37, CCDC124, ATG101, AC078899.3, DPRX, SARS2,
YWHAQ, NFKBIL1, ATP1B3, GPATCH3, HNRNPF, RP11-403P17.5, FPGS, ZNF581, PDK3, MBD3L2, CFDP1, RP11-257K9.8, RP11-760D2.10, ZFP36L2, RP11-1134I14.2, NKRF, HPS3, RP3-408N23.4, PRPF31, RPL23AP77, TAS1R1, RFPL4B, KRT89P, RP11-1217F2.22, PRAMEF12,
HNRNPCL3, MAD2L2, PDCL3, PRAMEF27, NT5DC1, C8orf33, LRRIQ4, FADD, PRAMEF9, SLC49A3, PRAMEF17, ZNF574, DUS4L, RP11-17M15.2, RP11-364M6.1, OR7E154P, PPP2CA, PDCD2, SLC25A38, CTB-25J19.1, WASHC2FP, DCLRE1B, SPSB3, C2CD4D, RPSAP10,
CFL1, SLBP, RNASEH1, INHA, SLC7A6OS, PTMAP3, DNAL4, RP11-451O13.1, RP3-461F17.3, RP11-462H3.2, RP11-428P16.2, OACYLP, HEBP2, PTGES2, LRIF1, ZNF707, TPRX1, CSPG4P5, TUBA3D, ARMC6, GTF3A, ZNF32, KBTBD3, MLF2, CNBP,
RPL7L1P1, SELPLG, RP11-84A14.6, PARP16, SLC2A13, RPL12P18, NAA16, HNRNPCL2, RPL23AP29, SNAI1P1, CSAG4, BTN1A1, PUF60, CCNE1, TRIM60, ASMTL, RPL24P7, DUXA, CTB-88F18.3, STRIP1, ZBTB45, HINT2, ZNF679, HIRIP3, PLAC1,
MED16, BET1L, ZNF723, PRAMEF6, PKD1L3, RP11-609L3.1, RP11-718B12.5, SMG8, HSPBP1, RP11-341D18.2, RP11-673E1.3, RBM14, FARSA, DUT, CCDC142, TTLL1, BECN2, LSM4, KHDC3L, DPH7, RP11-1221G12.2, GATA4, TRAPPC2B, MRPL28, WBP1LP2,
ZNF280A, RP11-343C2.11, THG1L, HNRNPCL1, PRAMEF19, MBD3L3, MAP1S, INAFM1, FOXR1, ANKRD18EP, URB2, CH17-478G19.2, FAM151A, RP11-432M8.17, C1QBP, LA16C-306E5.2, COMTD1, DUXB, LIME1, RPS3P7, RP11-382B18.5, OR6K1P, RPL23AP8, PRAMEF18
